Organism: Homo sapiens
Source: Harmonizome dataset GDSC Cell Line Gene Expression Profiles
Set type: cell line
Association: gene-cell line associations by differential expression of gene across cell lines
Measurement: gene expression by microarray

High expression (291):
ZNF292 NFATC3 SLC35E2A BNIP3L KRT2 DCP2 CHI3L2 QARS WDR82 MATN4 KDM3A PTP4A2 GLUL CD300A NKTR TRPC4AP FADS1 DDX4 NDST3 MKNK2 GIMAP6 PTPRC GRK3 CCR9 ELOVL4
RAPGEF6 RBL2 ARHGEF7 SETD1B SNRK SH3BP5 ZNF264 JAM3 CD3E TAF9B PGGHG SEC31B NAP1L1 RCBTB2 PTCRA CTSW CCR8 INSIG1 CBFA2T3 CD6 ZSCAN32 SRSF6 FBXL12 LAIR1 EIF3M
SCAF8 SARAF CD3G SIRPG PGK1 ARHGEF10 LY6G5C GPI ENO1 PITPNM3 SACM1L PLCH1 LCK RNF44 PKDREJ DGKA TBC1D31 TRGV5 CD1B GIMAP5 H1-3 PPARA TCF7 IL10 PRKD2
VANGL1 CD7 SKAP1 HDAC1 PRDM16 DENND2D OSBPL8 CEP57 CD1E ZFP36L2 IL2RG OGT TLE3 ACTR5 LZTFL1 CD96 PUM2 LAT USP20 ZNF654 CFAP44 BAHCC1 ZNF211 IGFBP2 FUBP1
LTB SMG1 RPS27A ZNF701 ZNF551 ZBTB3 ITIH4 PTGDR2 CD5 CMPK1 ZNF710 AIF1 NAG18 SPP2 TRA GIMAP4 P2RX1 SLC25A36 NRN1 TOX MPHOSPH9 GDF10 SRBD1 CYTH4 USP24
CD1A ITK GNA15 SEMA4D CDKN2D OXSR1 GNAQ ZNF304 DPEP2 LIME1 ZNF266 SLIT1 SNRPN ACAP1 PAN2 PIKFYVE WT1 GPR65 ZNF134 N4BP2L2-IT2 RSBN1 TREML2 DPP8 BCL7A LST1
ZNF329 ZNF529 UBASH3A ZNF671 XPA JARID2 ERAP2 DIDO1 ZNF695 ZNF43 DMP1 ZNF587 ENTPD4 CBX4 S100PBP CRY1 ZNF91 GAS2 TRAC CD3D DNAJB14 ZNF345 DYRK2 NLGN3 FBXO42
USP16 TFDP2 DDX17 SLA VEGFA RFX7 BRAP PIAS1 P2RY10 ABCA7 BMAL1 ABCD3 OGN PTPN7 SNRPD2 RBM6 CD1C APOBR ANKRA2 NINJ2 ZNF184 LCP2 DOK2 RPL15 MFAP4
NGLY1 TARBP1 RPL18 RUNX1 ANKZF1 EIF3F NACA UXT MTF2 RPS4X DMXL1 MCM3AP ZAP70 ARID1A COX7C UBA7 XPNPEP2 SP2 ITM2A SSBP3 DICER1 KBTBD2 TRAPPC8 TMEM123 ZNF136
CD2 ANKRD46 ADA LTB4R2 ZNF200 CDK5RAP3 RNMT CDRT4 MVB12B SREK1 TRAT1 YTHDC2 UBA2 PUDP NFATC1 RSRC1 MACROH2A1 HADHA BCL11B NR2C1 STK17B ELOVL5 RLF SH2D1A HNRNPH1
KCNAB2 SUB1 MED13L NR2C2 GPBP1L1 NEIL3 VPS13D UBR2 CAPN11 RANBP9 ADORA2A NUCB2 EPHB6 FYB1 FYN CYP2R1 ARPP21 NOP53 SOX4 STIM1 SSBP2 GALNT6 SEPTIN9 BTN2A1 TCFL5
MSL2 CDC40 AMT RFPL3 LUC7L3 TTK KRT1 RPS21 CD247 PLCG1 MKRN3 STAT5B RPS24 PRKCQ GPR171 LSM14A

Low expression (241):
ZNF593, DARS2, DEPTOR, MPP3, PSMB5, PVT1, FURIN, SPATA20, EMC2, CCPG1, PEA15, ENTPD7, HIPK3, G6PC3, EVI5, ZDHHC14, TMEM51, NSMF, WHRN, COPS7A, GOLIM4, AGO4, PLOD3, UEVLD, CD151,
MAPK12, SLC31A1, NME1, TRIM45, MSRA, NCLN, SCARB2, EIF4EBP1, TXNDC5, TTC23, CTPS2, ALPG, CLCC1, KRT8P12, PPP1R26, EPX, PIK3R2, SNX19, BCL2L2, ATPAF2, BCL7C, FOXH1, NACA2, COMMD9, IFRD2,
SLC25A1, HLA-DPA1, GLRX2, FBRS, PTPRJ, ADAM15, DRAM1, GALNT1, CXCL12, CAPN6, COQ2, LMO4, TRAPPC2L, PHYH, SQSTM1, CADPS2, RALA, COA3, GPR176, SLC25A13, OR7A5, CTSO, LHFPL2, PLXNB2, POLR2F,
IL22, TULP3, SPAG4, TMEM62, MAPK11, IFNGR2, TNC, USP46, ARPC4, EMG1, ALDH1B1, SLC35F2, DHX32, PRDX4, RPL23AP7, UBE2E3, CYFIP1, TBK1, ECPAS, AMHR2, LRP2, RABGGTA, ZNF358, PPP1R3C, MRPL12,
BMS1, AGMAT, NSDHL, ATOSB, IPPK, APP, ZNF33B, TLCD3A, IQCE, CD63, MATN2, DRC8, NFKB1, COQ9, HRH4, DOCK5, TRIP10, IFT56, FGD1, NDST1, TIMM13, SLC2A8, DPM2, MTMR11, WSB2,
USP5, GPC5, PEBP1, DHRS7, NFKB2, SMPDL3A, GALNT4, WFS1, MAPK8IP1, ATP5MC1, NDRG4, NEK11, TUBB4B, JAG1, CSPG5, IMP4, ABCA3, PMP22, MITF, NCSTN, EPPIN, DPY19L1, HIGD1B, TIGD6, ARL2,
TBC1D12, GATAD1, TRAF2, MOCS3, MRPS35, KLHL2, DOCK4, TRIM44, XBP1, CYP51A1, MPST, SLC26A4, ADORA2B, ADCY9, FGF4, PDE8B, SERPINA7, SLIT2, GYG1, TUBB3, NDUFA9, H2AC18, OSR2, MMP25, LAMB1,
DDX47, NT5DC2, KLF9, LIN28A, FZD7, DOCK1, AVPI1, CTSB, CPNE3, GPM6A, LAMTOR2, ATP1A2, PCDHB13, ALPL, EIF2S1, PTGS1, CDC42EP4, HAB1, SNX9, RPH3AL, UGDH, CSTF2, PRKCZ, TOR3A, SEMA4G,
MRPS2, PPP1R13B, THTPA, RRAGA, ASTN2, TUBB2A, TP53I11, TRIP11, B4GALT5, TRIO, CNKSR1, LITAF, MAN1C1, OTUB2, CDH19, MOGAT2, NAGLU, PEX10, SNTB2, PARVA, TP53I3, SNTB1, FAIM, DIP2C, RMND5B,
CHRNA1, CLUH, FBXO4, ECHS1, MYO1C, ZSCAN16, ECI1, MGST3, MYO7B, WDR12, RHOB, MCC, B9D1, APCS, TBXA2R, ATP6AP1

Gene list: P12-ICHIKAWA
Human T cell leukemia; established from the peripheral blood of a 7-year-old boy with acute lymphoblastic leukemia (ALL). (BRENDA Tissue and Enzyme Source Ontology, BTO_0002839)
